# 16272564-Table1

Organism: Homo sapiens
Source: Harmonizome dataset GeneSigDB Published Gene Signatures
Set type: PubMedID
Association: gene-PubMedID associations by PubMedID of publication reporting gene signature
Measurement: association by data aggregation

Genes (35):
ECI1, CIDEA, ANGPTL4, ACSL4, GRHPR, PDHX, SLC27A1, PTGR1, SLC2A3, PPARGC1A, HPGD, PFKFB1, MDH1, ACADVL, SLC1A5, PTGS2, SLC25A20, ECHS1, SLC25A1, SLC1A3, ACLY, APOD, HSD17B10, ADIPOR2, AACS,
PPP1R3C, EHHADH, SLC25A12, EPHX2, NCOR1, ME1, ARG2, VLDLR, ACAT2, ABCG2

Study: PMID:16272564
Link: http://genesigdb.org/genesigdb/signaturedetail.jsp?signatureId=16272564-Table1
